Organism: Homo sapiens
Source: Enrichr library Rummagene kinases
Set type: gene sets mined from supplementary tables of open-access papers
Resource: https://rummagene.com/

Genes (986):
A4GNT, AADAC, AADACL2, ABCC5, ABCF3, ABHD10, ABHD14A, ABHD14B, ABHD5, ABHD6, ABI3BP, ABTB1, ACAA1, ACAD11, ACAD9, ACAP2, ACOX2, ACP3, ACTL6A, ACTR8, ACTRT3, ACVR2B, ACY1, ADAMTS9, ADCY5,
ADGRG7, ADIPOQ, ADPRH, AGTR1, AHSG, ALAS1, ALCAM, ALDH1L1, ALG1, ALG1L2, ALG3, ALS2CL, AMIGO3, AMOTL2, AMT, ANAPC13, ANKRD28, ANKUB1, ANO10, AP2M1, APEH, APOD, APPL1, ARF4, ARHGAP31,
ARHGEF26, ARHGEF3, ARIH2, ARL13B, ARL14, ARL6, ARL6IP5, ARL8B, ARMC8, ARPC4, ARPP21, ASB14, ASTE1, ATG3, ATG7, ATP11B, ATP13A3, ATP13A4, ATP13A5, ATP1B3, ATP2B2, ATP2C1, ATP6V1A, ATR, ATRIP,
ATXN7, AZI2, B3GALNT1, B3GNT5, B4GALT4, BAP1, BBX, BCHE, BCL6, BDH1, BFSP2, BHLHE40, BOC, BRK1, BRPF1, BSN, BTD, BTLA, CACNA1D, CACNA2D2, CACNA2D3, CADM2, CADPS, CAMK1, CAMK2N2,
CAMKV, CAMP, CAND2, CAPN7, CASR, CAV3, CBLB, CCDC12, CCDC13, CCDC14, CCDC174, CCDC191, CCDC39, CCDC50, CCDC51, CCDC54, CCDC66, CCDC71, CCDC80, CCK, CCNL1, CCR1, CCR2, CCR3, CCR4,
CCR5, CCR8, CCR9, CCRL2, CD200, CD200R1, CD200R1L, CD47, CD80, CD86, CD96, CDC25A, CDCP1, CDHR4, CDV3, CELSR3, CEP19, CEP63, CEP70, CEP97, CFAP100, CFAP20DC, CFAP44, CFAP91, CFAP92,
CGGBP1, CHCHD4, CHCHD6, CHDH, CHL1, CHMP2B, CHRD, CHST13, CHST2, CIDEC, CIP2A, CISH, CLASP2, CLCN2, CLDN1, CLDN11, CLDN16, CLDN18, CLDND1, CLEC3B, CLRN1, CLSTN2, CMC1, CMSS1, CMTM6,
CMTM7, CMTM8, CNBP, CNOT10, CNTN3, CNTN4, CNTN6, COL6A5, COL6A6, COL7A1, COL8A1, COLQ, COMMD2, COPB2, COPG1, COX17, CP, CPA3, CPB1, CPN2, CPNE4, CPNE9, CPOX, CRBN, CRELD1,
CRTAP, CRYGS, CSPG5, CSRNP1, CSTA, CTDSPL, CTNNB1, CX3CR1, CXCR6, CYB561D2, CYP8B1, DAG1, DALRD3, DAZ1, DAZ2, DAZ3, DAZ4, DAZL, DBR1, DCAF1, DCBLD2, DCLK3, DCP1A, DCUN1D1, DENND6A,
DGKG, DHFR, DHFR2, DHX30, DHX36, DIPK2A, DLEC1, DLG1, DNAH1, DNAH12, DNAJB11, DNAJB8, DNAJC13, DNAJC19, DNASE1L3, DOCK3, DPH3, DPH3P1, DPPA2, DPPA4, DRC9, DRD3, DTX3L, DUSP7, DVL3,
DYNC1LI1, DYNLT2B, DZIP1L, DZIP3, EAF1, EAF2, ECE2, ECT2, EDEM1, EEFSEC, EFCAB12, EFCC1, EFHB, EHHADH, EIF1B, EIF2A, EIF2B5, EIF4A2, EIF4E3, EIF4G1, EIF5A2, ELP6, EMC3, ENTPD3, EOGT,
EOMES, EPHA3, EPHA6, EPHB1, EPHB3, EPM2AIP1, ERC2, ERICH6, ESYT3, ETV5, EXOG, EXOSC7, FAIM, FAM107A, FAM131A, FAM162A, FAM3D, FAM43A, FANCD2, FANCD2OS, FBLN2, FBXL2, FBXO40, FBXO45, FBXW12,
FETUB, FEZF2, FGD5, FGF12, FHIT, FILIP1L, FLNB, FNDC3B, FOXL2, FOXP1, FRG2, FRG2B, FRG2C, FRMD4B, FSTL1, FXR1, FYCO1, FYTTD1, GABRR3, GADL1, GALNT15, GAP43, GASK1A, GATA2, GBE1,
GCSAM, GFM1, GHRL, GHSR, GK5, GLB1, GLT8D1, GLYCTK, GMNC, GMPPB, GMPS, GNAI2, GNAT1, GNB4, GNL3, GOLGA4, GOLGB1, GOLIM4, GORASP1, GP5, GP9, GPD1L, GPR149, GPR15, GPR156,
GPR160, GPR171, GPR27, GPR62, GPR87, GPX1, GRAMD1C, GRIP2, GRM2, GRM7, GSK3B, GTF2E1, GTPBP8, GXYLT2, GYG1, H1-10, H1-8, HACD2, HACL1, HCLS1, HDAC11, HEG1, HEMK1, HES1, HESX1,
HGD, HHATL, HIGD1A, HLTF, HMCES, HPS3, HRG, HRH1, HSPBAP1, HTR1F, HYAL1, HYAL2, HYAL3, IFRD2, IFT122, IFT57, IFT80, IGF2BP2, IGSF10, IGSF11, IHO1, IL12A, IL17RB, IL17RC, IL17RD,
IL17RE, IL1RAP, IL20RB, IL5RA, ILDR1, IMPDH2, IMPG2, INKA1, IP6K1, IP6K2, IQCB1, IQCF1, IQCF5, IQCF6, IQCJ, IQCJ-SCHIP1, IQSEC1, IRAK2, ISY1, ISY1-RAB43, ITGA9, ITGB5, ITIH1, ITIH3, ITIH4,
ITPR1, JAGN1, KALRN, KAT2B, KBTBD12, KBTBD8, KCNAB1, KCNH8, KCNMB2, KCNMB3, KCTD6, KIAA1143, KIF15, KIF9, KLF15, KLHDC8B, KLHL18, KLHL24, KLHL40, KLHL6, KNG1, KPNA1, KPNA4, KY, LAMB2,
LAMP3, LARS2, LEKR1, LHFPL4, LIMD1, LIPH, LMCD1, LMLN, LMOD3, LNP1, LPP, LRCH3, LRIG1, LRRC15, LRRC2, LRRC31, LRRC34, LRRC3B, LRRC58, LRRFIP2, LRRIQ4, LRRN1, LRTM1, LSAMP, LSG1,
LSM3, LSMEM2, LTF, LXN, LYZL4, LZTFL1, MAGI1, MANF, MAP3K13, MAP4, MAP6D1, MAPKAPK3, MASP1, MB21D2, MBD4, MBNL1, MCCC1, MCM2, MECOM, MED12L, MELTF, METTL6, MFN1, MFSD1, MGLL,
MITF, MIX23, MKRN2, MLF1, MLH1, MME, MOBP, MON1A, MORC1, MRAS, MRPL3, MRPL47, MRPS22, MRPS25, MSL2, MST1, MST1L, MST1R, MTMR14, MUC13, MUC20, MUC4, MUSTN1, MYD88, MYH15,
MYL3, MYLK, MYNN, MYRIP, NAA50, NAALADL2, NBEAL2, NCBP2, NCBP2L, NCEH1, NCK1, NCKIPSD, NDUFAF3, NDUFB4, NDUFB5, NECTIN3, NEK10, NEK11, NEK4, NFKBIZ, NGLY1, NICN1, NISCH, NIT2, NKIRAS1,
NKTR, NLGN1, NMD3, NME6, NME9, NMNAT3, NPHP3, NPRL2, NR1D2, NR1I2, NR2C2, NRROS, NSUN3, NT5DC2, NUDT16, NUP210, NXPE3, OGG1, OPA1, OR5AC1, OR5H1, OR5H15, OR5H2, OR5H8, OR5K1,
OR5K2, OR5K3, OR5K4, OSBPL10, OSBPL11, OSTN, OTOL1, OXNAD1, OXSM, OXSR1, OXTR, P2RY1, P2RY12, P2RY13, P2RY14, P3H2, P4HTM, PAK2, PAQR9, PARL, PARP14, PARP3, PARP9, PBRM1, PCBP4,
PCCB, PCNP, PCOLCE2, PCYT1A, PDCD10, PDCD6IP, PDE12, PDHB, PDIA5, PDZRN3, PEX5L, PFKFB4, PFN2, PHC3, PHF7, PHLDB2, PIGX, PIGZ, PIK3CA, PIK3CB, PIK3R4, PLA1A, PLAAT1, PLCD1, PLCH1,
PLCL2, PLCXD2, PLD1, PLOD2, PLS1, PLSCR1, PLSCR4, PLSCR5, PLXNA1, PLXNB1, PLXND1, POC1A, PODXL2, POGLUT1, POLQ, POLR2H, POMGNT2, POPDC2, POU1F1, PP2D1, PPARG, PPM1L, PPM1M, PPP1R2, PPP1R2B,
PPP1R2P1, PPP2R3A, PPP4R2, PRICKLE2, PRKAR2A, PRKCD, PRKCI, PROK2, PROS1, PRR23A, PRR23B, PRR23C, PRRT3, PRSS50, PSMD2, PSMD6, PTH1R, PTPN23, PTPRG, PTX3, PXK, PXYLP1, QRICH1, QTRT2, RAB43,
RAB5A, RAB6B, RAB7A, RABL3, RAD18, RAD54L2, RAF1, RAP2B, RARB, RARRES1, RASA2, RASSF1, RBM15B, RBM5, RBM6, RBMS3, RBP1, RBP2, RBSN, RETNLB, RFC4, RFT1, RFTN1, RHO, RHOA,
RIOX2, RMP64, RNF123, RNF13, RNF168, RNF7, ROBO1, ROBO2, ROPN1, ROPN1B, RPL14, RPL15, RPL22L1, RPL24, RPL29, RPL32, RPL35A, RPL39L, RPN1, RPP14, RPSA, RPSA2, RPUSD3, RRP9, RSRC1,
RTP1, RTP2, RTP3, RTP4, RUBCN, RUVBL1, RYBP, RYK, SACM1L, SAMD7, SATB1, SCAP, SCHIP1, SCN10A, SCN11A, SCN5A, SEC13, SEC22A, SEC22C, SEC61A1, SEC62, SELENOK, SELENOT, SEMA3B, SEMA3F,
SEMA3G, SEMA5B, SENP2, SENP5, SENP7, SERP1, SERPINI1, SERPINI2, SETD2, SETD5, SETMAR, SFMBT1, SGO1, SH3BP5, SHISA5, SHOX2, SHQ1, SI, SIAH2, SIDT1, SKIL, SLC12A8, SLC15A2, SLC22A13, SLC22A14,
SLC25A20, SLC25A26, SLC25A36, SLC25A38, SLC26A6, SLC2A2, SLC33A1, SLC35A5, SLC35G2, SLC38A3, SLC41A3, SLC49A4, SLC4A7, SLC51A, SLC6A1, SLC6A11, SLC6A20, SLC6A6, SLC7A14, SLC9A9, SLC9C1, SLCO2A1, SLITRK3, SLMAP, SMARCC1,
SMC4, SMCO1, SNRK, SNTN, SNX4, SOX14, SOX2, SPATA16, SPCS1, SPICE1, SPINK8, SPSB4, SPTSSB, SRGAP3, SRPRB, SS18L2, SSR3, SST, SSUH2, ST3GAL6, ST6GAL1, STAB1, STAC, STAG1, STIMATE,
STT3B, STX19, STXBP5L, SUCLG2, SUCNR1, SUMF1, SUSD5, SYN2, SYNPR, TADA3, TAFA1, TAFA4, TAGLN3, TAMM41, TASOR, TATDN2, TBC1D23, TBC1D5, TBCCD1, TBL1XR1, TCAIM, TCTA, TEX264, TEX55, TF,
TFDP2, TFG, TFRC, TGFBR2, TGM4, THOC7, THPO, THRB, THUMPD3, TIGIT, TIMMDC1, TIMP4, TIPARP, TKT, TLR9, TM4SF1, TM4SF19, TM4SF4, TMA7, TMA7B, TMCC1, TMEM108, TMEM115, TMEM158, TMEM207,
TMEM212, TMEM39A, TMEM40, TMEM41A, TMEM42, TMEM43, TMEM44, TMEM45A, TMEM89, TMF1, TMIE, TMPPE, TMPRSS7, TNFSF10, TNIK, TNK2, TNNC1, TOMM70, TOP2B, TOPAZ1, TOPBP1, TP63, TPRA1, TPRG1, TRA2B,
TRAIP, TRAK1, TRANK1, TRAT1, TREX1, TRH, TRIM42, TRIM59, TRIM71, TRMT10C, TRNT1, TRPC1, TSC22D2, TSEN2, TTC14, TTC21A, TTLL3, TUSC2, TWF2, TXNRD3, U2SURP, UBA3, UBA5, UBA7, UBE2E1,
UBE2E2, UBP1, UBXN7, UCN2, ULK4, UMPS, UPK1B, UQCC5, UQCRC1, UROC1, USF3, USP13, USP19, USP4, UTS2B, VEPH1, VGLL3, VGLL4, VHL, VILL, VIPR1, VPS8, VWA5B2, WDR48, WDR49,
WDR53, WDR5B, WDR6, WDR82, WNT5A, WNT7A, WWTR1, XCR1, XIRP1, XPC, XRN1, XXYLT1, XYLB, YEATS2, ZBBX, ZBTB11, ZBTB20, ZBTB38, ZBTB47, ZCWPW2, ZDHHC19, ZDHHC23, ZDHHC3, ZIC1, ZIC4,
ZKSCAN7, ZMAT3, ZMYND10, ZNF148, ZNF35, ZNF445, ZNF639, ZNF654, ZNF852, ZPLD1, ZXDC

Set: PMC5189935-pmed.1002201.s013.xlsx-HR HER2- Deletion-3P14 3 ERBB2
Study: PMC5189935
